# autosomal recessive congenital ichthyosis 1

Organism: Rattus norvegicus
Source: Rat Genome Database disease ontology annotations
Evidence codes: ISO sequence orthology; ISS sequence or structural similarity

An autosomal recessive congenital ichthyosis that is characterized by lamellar ichthyosis, ectropion, eclabium and hyperkeratosis that has material basis in homozygous or compound heterozygous mutation in the TGM1 gene on chromosome 14q11.2.

Genes annotated directly (6):
- Aloxe3 (arachidonate epidermal lipoxygenase 3): ISO from CTD PMID:21739938 | susceptibility, ISO PMID:11773004
- Abca12 (ATP binding cassette subfamily A member 12): ISO from CTD PMID:16675967 | susceptibility, ISO PMID:12915478
- Tgm1 (transglutaminase 1): ISO from CTD; ISO from OMIM; ISO from ClinVar PMID:10232404; 2 more
- Alox12b (arachidonate 12-lipoxygenase, 12R type): ISO from CTD PMID:21739938
- Abhd5 (abhydrolase domain containing 5, lysophosphatidic acid acyltransferase): susceptibility, ISO PMID:11590543
- Tnnt2 (troponin T2, cardiac type): ISO from ClinVar PMID:21846512

Further genes annotated to more specific terms (1):
Ap1b1

Identifier: DOID:0060656
Synonyms: ARCI1; AUTOSOMAL RECESSIVE CONGENITAL ICHTHYOSIS TYPE 1; bathing suit ichthyosis; collodion baby syndrome; collodion baby syndromes; collodion fetus
Parent terms: is a autosomal recessive congenital ichthyosis
Child terms with annotated genes: Ichthyosiform Erythroderma, Corneal Involvement, Deafness (1)
